Organism: Mus musculus
Source: Mouse Genome Informatics, Mammalian Phenotype annotations of single-gene genotypes

Genes whose perturbation gives this phenotype (9):
- Nrtn (neurturin): Nrtn<tm1Jmi>/Nrtn<tm1Jmi> PMID:14507865
- Nfkbiz (nuclear factor of kappa light polypeptide gene enhancer in B cells inhibitor, zeta): Nfkbiz<tm1Aki>/Nfkbiz<tm1Aki> PMID:23453632
- Aire (autoimmune regulator): Aire<tm1Mmat>/Aire<tm1Mmat> PMID:15699112
- Sod1 (superoxide dismutase 1, soluble): Sod1<tm1Leb>/Sod1<tm1Leb> PMID:25036096
- Idnk (IDNK gluconokinase): Idnk<tm1Lex>/Idnk<tm1Lex>
- Id3 (inhibitor of DNA binding 3): Id3<tm1Zhu>/Id3<tm1Zhu> PMID:15485632
- Ccl21a (C-C motif chemokine ligand 21 (serine)): Ccl21a<tm1Yout>/Ccl21a<tm1Yout> PMID:28611158
- Aqp5 (aquaporin 5): Aqp5<em1Cya>/Aqp5<em1Cya> PMID:33013441
- Adcyap1 (adenylate cyclase activating polypeptide 1): Adcyap1<tm1Aba>/Adcyap1<tm1Aba> PMID:27345595

Phenotype: decreased tear production
decreased production of the amount of fluid produced in the eye
Identifier: MP:0020220
Synonyms: decreased lachrymation; decreased lacrimation; decreased tear secretion; hypolachrymation; hypolacrimation; reduced lachrymation
Parent terms: is a abnormal tear production
